# PMC9174882-EMMM-14-e15816-s004.xlsx-MYC GeneSigs-DANG MYC TARGETS DN

Organism: Homo sapiens
Source: Enrichr library Rummagene signatures
Set type: gene sets mined from supplementary tables of open-access papers
Resource: https://rummagene.com/

Labelled down (32):
CEBPA, LAMC1, NDRG1, SERPINE1, DNTT, TGFB1, PTPA, ITGB1, CDKN2B, RARA, GTF2H2C, GTF2H2, TMEM126A, ID3, VHL, SFXN3, CDKN2A, LAMP1, ERBB2, ARPC4, PDGFB, ILK, GTF2H2C_2, APP, ACP5,
PTPN1, HMOX1, ZFP36L1, CDKN1B, MSN, ALDH9A1, CSDE1

Study: PMC9174882
